PMC2688657__F1
Homo sapiens, Harmonizome dataset PFOCR Pathway Figure Associations 2023

Antigrowth signaling pathway and cluster around SMAD proteins (Pathway Figure Optical Character Recognition, )

Study: PMC2688657
Link: https://pfocr.wikipathways.org/figures/PMC2688657__F1.html
Set type: pathway

Genes (19):
CDK2, CDK4, CDK6, FBLN1, GPNMB, HNF4A, MAGI2, MDM2, MYC, PAPOLA, PSMD11, RHOD, SF3B2, SMAD2, SMAD3, SMAD4, SMAD9, TGFBR1, TGFBR2
